Organism: Homo sapiens
Source: miEAA, GO Annotations indirect mature

microRNAs (14):
- hsa-miR-1247-3p
- hsa-miR-148a-5p
- hsa-miR-335-5p
- hsa-miR-3689d
- hsa-miR-377-5p
- hsa-miR-4746-3p
- hsa-miR-493-5p
- hsa-miR-6086
- hsa-miR-610
- hsa-miR-6134
- hsa-miR-6799-5p
- hsa-miR-6851-5p
- hsa-miR-6880-5p
- hsa-miR-7847-3p

microRNA set: DNA methylation involved in embryo development (GO:0043045)
